Structure: prosencephalon
Species: Mus musculus
Database: Alliance of Genome Resources curated wild-type expression
Identifier: EMAPA:16512
Parent terms: part of future brain
Child terms with annotated genes: future diencephalon (146); prosencephalon lateral wall (1); prosencephalon roof plate (3); rostral neuropore (2); prosencephalon neural crest (2); future telencephalon (18)
Aspect: anatomical structure

Genes expressed here (99):
- Fzd9 (frizzled class receptor 9): (TS14, RNA in situ) PMID:10559494
- Nkx2-2 (NK2 homeobox 2): (TS14, RNA in situ) PMID:8575293
- Casp9 (caspase 9): (TS14, immunohistochemistry) PMID:14604764
- Hnrnpu (heterogeneous nuclear ribonucleoprotein U): (TS14, RNA in situ) PMID:14613977
- Sema3f (sema domain, immunoglobulin domain (Ig), short basic domain, secreted, (semaphorin) 3F): (TS14, RNA in situ) PMID:17443771
- Bmp4 (bone morphogenetic protein 4): (TS14, RNA in situ) PMID:19393343; (TS14, RNA in situ) PMID:12361972
- Fat1 (FAT atypical cadherin 1): (TS14, RNA in situ) PMID:10741417
- mt-Rnr2 (16S rRNA, mitochondrial): (TS14, RT-PCR) PMID:9685670
- Ppt1 (palmitoyl-protein thioesterase 1): (TS14, RNA in situ) PMID:10611498
- Pou3f1 (POU domain, class 3, transcription factor 1): (TS14, immunohistochemistry) PMID:8652411
- Efna5 (ephrin A5): (TS14, RNA in situ) PMID:8903354
- Fgf3 (fibroblast growth factor 3): (TS14, RNA in situ) PMID:8631508
- Hes6 (hairy and enhancer of split 6): (TS14, RNA in situ) PMID:10851137
- Rspo3 (R-spondin 3): (TS14, RNA in situ) PMID:17035101
- Tango2 (transport and golgi organization 2): (TS14, RNA in situ) PMID:8268909
- Sp5 (trans-acting transcription factor 5): (TS14, RNA in situ) PMID:11231070
- Six3 (sine oculis-related homeobox 3): (TS14, RT-PCR) PMID:19146846; (TS14, RNA in situ) PMID:16564040; 2 more
- Chst15 (carbohydrate sulfotransferase 15): (TS14, RNA in situ) PMID:17051481
- Wnt8b (WNT family member 8B): (TS14, RNA in situ) PMID:10441746
- Fgf15 (fibroblast growth factor 15): (TS14, RNA in situ) PMID:9310317
- Bmp6 (bone morphogenetic protein 6): (TS14, RNA in situ) PMID:9187146
- Gpc4 (glypican 4): (TS14, RNA in situ) PMID:15830372
- Shh (sonic hedgehog signaling molecule): (TS14, RNA in situ) PMID:8575293; (TS14, RNA in situ) PMID:27924807
- Wnt3a (WNT family member 3A): (TS14, RNA in situ) PMID:8275860
- Frzb (frizzled-related protein): (TS14, RNA in situ) PMID:9671940
- Pno1 (partner of NOB1 homolog): (TS14, RNA in situ) PMID:23029399
- Epha7 (Eph receptor A7): (TS14, RNA in situ) PMID:8541219
- Pcdh19 (protocadherin 19): (TS14, RNA in situ) PMID:16682261
- Fzd5 (frizzled class receptor 5): (TS14, RNA in situ) PMID:18489003
- Lin28a (lin-28 homolog A): (TS14, RNA in situ) PMID:31301196
- Cracd (capping protein inhibiting regulator of actin): (TS14, RNA in situ) PMID:31234534
- Rspo1 (R-spondin 1): (TS14, RNA in situ) PMID:14732490
- Hes1 (hes family bHLH transcription factor 1): (TS14, RNA in situ) PMID:9152013
- Rybp (RING1 and YY1 binding protein): (TS14, RNA in situ) PMID:10369680
- Otx1 (orthodenticle homeobox 1): (TS14, RNA in situ) PMID:1353865; (TS14, RNA in situ) PMID:17366625
- Zbtb16 (zinc finger and BTB domain containing 16): (TS14, RNA in situ) PMID:7892256
- Scube1 (signal peptide, CUB domain, EGF-like 1): (TS14, RNA in situ) PMID:11087664
- Lrrtm1 (leucine rich repeat transmembrane neuronal 1): (TS14, RNA in situ) PMID:16860615
- Crebbp (CREB binding protein): (TS14, RNA in situ) PMID:19598128
- Dll1 (delta like canonical Notch ligand 1): (TS14, RNA in situ) PMID:9102301; (TS14, RNA in situ) PMID:7671806
- Tle4 (transducin-like enhancer of split 4): (TS14, RNA in situ) PMID:9152013; (TS14, RNA in situ) PMID:8892234
- Kdr (kinase insert domain protein receptor): (TS14, RNA in situ) PMID:10473142
- Zic4 (zinc finger protein of the cerebellum 4): (TS14, RNA in situ) PMID:15895369
- Htr2a (5-hydroxytryptamine (serotonin) receptor 2A): (TS14, immunohistochemistry) PMID:10978843
- Cnbp (cellular nucleic acid binding protein): (TS14, RNA in situ) PMID:12706888
- Lrrtm3 (leucine rich repeat transmembrane neuronal 3): (TS14, RNA in situ) PMID:16860615
- Mafg (Maf bZIP transcription factor G): (TS14, RNA in situ) PMID:11025215
- Wnt2b (wingless-type MMTV integration siteWNT): (TS14, RNA in situ) PMID:9545553
- Bmp7 (bone morphogenetic protein 7): (TS14, RNA in situ) PMID:19393343; (TS14, RNA in situ) PMID:9187146; 1 more
- Atf4 (activating transcription factor 4): (TS14, RNA in situ) PMID:11025215
- Aplnr (apelin receptor): (TS14, RNA in situ) PMID:10473142
- Nog (noggin): (TS14, RNA in situ) PMID:19393343
- Rflnb (refilin B): (TS14, RNA in situ) PMID:15661651
- Aldh1a2 (aldehyde dehydrogenase family 1, subfamily A2): (TS14, RT-PCR) PMID:8797830
- Slit2 (slit guidance ligand 2): (TS14, RNA in situ) PMID:10433822
- Ephb2 (Eph receptor B2): (TS14, RNA in situ) PMID:7947319
- Bmp2 (bone morphogenetic protein 2): (TS14, RNA in situ) PMID:19393343
- Ywhae (tyrosine 3-monooxygenase/tryptophan 5-monooxygenase activation protein, epsilon polypeptide): (TS14, RNA in situ) PMID:14613977
- Fgfr1 (fibroblast growth factor receptor 1): (TS14, RNA in situ) PMID:1321062
- Emx2 (empty spiracles homeobox 2): (TS14, RNA in situ) PMID:9453363; (TS14, RNA in situ) PMID:11820816
- Dach1 (dachshund family transcription factor 1): (TS14, RNA in situ) PMID:9915577
- Casp3 (caspase 3): (TS14, immunohistochemistry) PMID:14604764
- Rhbdl3 (rhomboid like 3): (TS14, RNA in situ) PMID:11900977
- Cited1 (Cbp/p300-interacting transactivator with Glu/Asp-rich carboxy-terminal domain 1): (TS14, RNA in situ) PMID:9533950
- Pou3f3 (POU domain, class 3, transcription factor 3): (TS14, RNA in situ) PMID:15872005
- Erbb4 (erb-b2 receptor tyrosine kinase 4): (TS14, RNA in situ) PMID:10588865
- Glis3 (GLIS family zinc finger 3): (TS14, RNA in situ) PMID:14500813
- Wnt7b (WNT family member 7B): (TS14, RNA in situ) PMID:8275860; (TS14, RNA in situ) PMID:9671940
- Nkx2-1 (NK2 homeobox 1): (TS14, RNA in situ) PMID:8575293; (TS14, immunohistochemistry) PMID:28501476
- Sp8 (trans-acting transcription factor 8): (TS14, RNA in situ) PMID:15358670; (TS14, RNA in situ) PMID:14526104
- Foxb1 (forkhead box B1): (TS14, RNA in situ) PMID:8861101
- Shisa2 (shisa family member 2): (TS14, RNA in situ) PMID:16773659
- Tmed2 (transmembrane p24 trafficking protein 2): (TS14, RNA in situ) PMID:20178780
- Dvl2 (dishevelled segment polarity protein 2): (TS14, RNA in situ) PMID:8887313
- Lhx5 (LIM homeobox protein 5): (TS14, RNA in situ) PMID:9022063
- Bmpr2 (bone morphogenetic protein receptor type 2): (TS14, RNA in situ) PMID:19393343
- Dclk1 (doublecortin-like kinase 1): (TS14, immunohistochemistry) PMID:18231966
- Bmpr1a (bone morphogenetic protein receptor, type 1A): (TS14, RNA in situ) PMID:19393343
- Trabd2b (TraB domain containing 2B): (TS14, RNA in situ) PMID:25354456
- Fgf8 (fibroblast growth factor 8): (TS14, RNA in situ) PMID:9620767; (TS14, RNA in situ) PMID:18448090; 4 more
- Gadd45a (growth arrest and DNA-damage-inducible 45 alpha): (TS14, RNA in situ) PMID:21843656
- Cldn6 (claudin 6): (TS14, RNA in situ) PMID:14613977
- Arx (aristaless related homeobox): (TS14, RNA in situ) PMID:11971879
- Ccnd1 (cyclin D1): (TS14, RNA in situ) PMID:12361972
- Bmpr1b (bone morphogenetic protein receptor, type 1B): (TS14, RNA in situ) PMID:19393343
- Etv5 (ets variant 5): (TS14, RNA in situ) PMID:11578874
- Pax6 (paired box 6): (TS14, RNA in situ) PMID:11641222
- Six6 (sine oculis-related homeobox 6): (TS14, RNA in situ) PMID:19146846; (TS14, RT-PCR) PMID:19146846
- Gdnf (glial cell line derived neurotrophic factor): (TS14, RNA in situ) PMID:8808409
- Epha4 (Eph receptor A4): (TS14, RNA in situ) PMID:9256343
- Rax (retina and anterior neural fold homeobox): (TS14, RT-PCR) PMID:19146846; (TS14, RNA in situ) PMID:9177348
- Foxg1 (forkhead box G1): (TS14, RNA in situ) PMID:8575293
- Mdm2 (MDM2 proto-oncogene): (TS14, RNA in situ) PMID:11335127
- Necab2 (N-terminal EF-hand calcium binding protein 2): (TS14, RNA in situ) PMID:11641222
- Mtcl1 (microtubule crosslinking factor 1): (TS14, RNA in situ) PMID:14613977
- Nsa2 (NSA2 ribosome biogenesis homolog): (TS14, RNA in situ) PMID:14613977
- Otx2 (orthodenticle homeobox 2): (TS14, RNA in situ) PMID:9022063; (TS14, RNA in situ) PMID:10079223; 2 more
- Gli3 (GLI-Kruppel family member GLI3): (TS14, RNA in situ) PMID:12435361; (TS14, RNA in situ) PMID:27924807
- Vim (vimentin): (TS14, immunohistochemistry) PMID:18231966

Further genes annotated to more specific terms (130):
Abca2, Ace, Alk, Alx4, Atp1b1, Atxn3, Axl, Barhl1, Bbs9, Bmp5, Bmper, Bub1, Cacna1h, Cacng4, Capn5, Ccdc181, Ccn1, Cdh8, Cdkn1c, Cdkn2a, Col2a1, Crabp1, Crabp2, Crnde, Dag1,
Dkk1, Dkk3, Dll4, Dmd, Dmrta2, Dtna, Efhc1, Epha2, Eya1, Eya2, Fam181b, Fgf10, Fgfr2, Fn1, Foxa1, Foxa2, Foxd1, Foxj1, Fut4, Fzd10, Fzd6, Gas1, Gipc1, Gja1, Gpr19,
Gpr50, Grik5, Grm7, H1f10, Hnrnpa0, Hs6st1, Id1, Id2, Id3, Id4, Il11ra2, Kmt2c, Kmt2d, Lama1, Lamb1, Lef1, Lhx2, Lhx3, Lhx4, Lrp10, Maf, Med1, Meis2, Mmp17, Mmp9,
Mtf2, Neo1, Nes, Neurog3, Notch2, Ntrk2, Nxt1, Olig1, Olig2, Pax2, Pax3, Pclaf, Pdcd1lg2, Pou4f2, Ppard, Prdm16, Prrx1, Ran, Rbm15, Rnd3, Rnf2, Serpinb1b, Sfrp2, Sim1, Sim2,
Slc22a12, Slc22a6, Smad1, Sorcs1, Sox1, Sox10, Sparc, Spire2, Spred2, Sspo, St8sia2, St8sia4, Stra6, Tbr1, Tbx2, Tbx3, Tcf7l2, Tead1, Tgfb2, Tpbg, Tpp1, Trim71, Trps1, Utrn, Vegfa,
Wnt1, Wnt11, Wnt16, Wnt3, Zic2
